Organism: Rattus norvegicus
Source: Alliance of Genome Resources disease annotations
Evidence codes: IEA electronic annotation

Associated genes (4):
- Ebf1 (EBF transcription factor 1): implicated via orthology, IEA based on kn (Dme)
- Ebf2 (EBF transcription factor 2): implicated via orthology, IEA based on kn (Dme)
- Ebf3 (EBF transcription factor 3): implicated via orthology, IEA based on EBF3 (Hsa), kn (Dme)
- Ebf4 (EBF transcription factor 4): implicated via orthology, IEA based on kn (Dme)

Disease: hypotonia, ataxia, and delayed development syndrome
A syndrome that is characterized by congenital hypotonia, delayed psychomotor development, variable intellectual disability with speech delay, variable dysmorphic facial features, and ataxia, often associated with cerebellar hypoplasia and that has material basis in heterozygous mutation in the EBF3 gene on chromosome 10q26.
Identifier: DOID:0081176
Synonyms: EBF3-RELATED CONDITION; EBF3-RELATED DISORDER; HADDS
Parent terms: is a autosomal dominant disease; is a syndrome; is a Ataxia; is a Muscle Hypotonia; is a Developmental Disabilities
